Organism: Homo sapiens
Source: Gene Ontology annotations
Aspect: biological process
Evidence codes: IBA biological aspect of ancestor; IMP mutant phenotype

Genes annotated directly (3):
- RRP8 (ribosomal RNA processing 8): involved in, IMP PMID:18485871; IMP PMID:21471221; IBA
- SIRT1 (sirtuin 1): involved in, IMP PMID:18485871
- SUV39H1 (SUV39H1 histone lysine methyltransferase): involved in, IMP PMID:18485871

Complexes and other annotated entities (1):
- eNoSc complex: involved in, IMP PMID:18485871

Further genes annotated to more specific terms (1):
- SRF (serum response factor)

GO term: regulation of transcription by glucose
Any process involving glucose that modulates the frequency, rate or extent or transcription.
Identifier: GO:0046015
Parent terms: is a regulation of DNA-templated transcription
Child terms with annotated genes: positive regulation of transcription by glucose (1)
